# response to chlorate

Organism: Homo sapiens
Source: Gene Ontology annotations
Aspect: biological process
Evidence codes: IEA electronic annotation

Any process that results in a change in state or activity of a cell or an organism (in terms of movement, secretion, enzyme production, gene expression, etc.) as a result of a chlorate stimulus.

Genes annotated directly (1):
- PDX1 (pancreatic and duodenal homeobox 1): involved in, IEA

Identifier: GO:0010157
Parent terms: is a response to oxygen-containing compound
